Relations of Homo sapiens CEP57 in curated interaction databases, through Pathway Commons

CEP57 interacts with AARD (IntAct/BioGRID) [PMID 32296183]; ABI2 (IntAct/BioGRID) [PMID 32296183]; ABR (BioGRID) [PMID 23443559]; ACTA1 (BioGRID) [PMID 23443559]; AKAP9 (BioGRID) [PMID 33961781]; APP (BioGRID) [PMID 21832049]; ATAD3A (BioGRID) [PMID 23443559]; ATP5F1C (BioGRID) [PMID 23443559]; ATPAF2 (IntAct/BioGRID) [PMID 32296183]; CCDC136 (BioGRID) [PMID 32296183]; CCDC138 (IntAct/BioGRID) [PMID 32296183]; CCDC185 (IntAct/BioGRID) [PMID 32296183]; CCDC33 (BioGRID) [PMID 23443559]; CCDC8 (BioGRID) [PMID 23443559]; CCHCR1 (IntAct/BioGRID) [PMID 32296183]; CCND1 (BioGRID) [PMID 21306487]; CDH5 (IntAct/BioGRID) [PMID 28514442, 33961781]; CDK5RAP2 (IntAct/BioGRID) [PMID 33961781, 35709258]; CEACAM1 (BioGRID) [PMID 23443559]; CEP152 (BioGRID) [PMID 33961781]; CEP170 (BioGRID) [PMID 23443559]; CEP290 (BioGRID) [PMID 23443559]; CEP63 (IntAct/BioGRID) [PMID 24613305, 25416956, 27107012, 32296183, 33961781, 35709258]; CIAO2B (BioGRID) [PMID 23443559]; CLTCL1 (BioGRID) [PMID 23443559].
CEP57 interacts with CPNE7 (BioGRID) [PMID 23443559]; CPVL (BioGRID) [PMID 23443559]; CSNK2A1 (BioGRID) [PMID 23443559]; CSTA (BioGRID) [PMID 23443559]; DCAF7 (BioGRID) [PMID 23443559]; DDB1 (BioGRID) [PMID 23443559]; DEUP1 (IntAct/BioGRID) [PMID 32296183]; DHX15 (BioGRID) [PMID 23443559]; DISC1 (IntAct/BioGRID) [PMID 32296183, 33961781]; DSC1 (BioGRID) [PMID 23443559]; EEF1A2 (BioGRID) [PMID 23443559]; ELAVL1 (BioGRID) [PMID 19322201]; ELOCP3 (BioGRID) [PMID 23443559]; EMILIN1 (BioGRID) [PMID 33961781]; FABP5 (BioGRID) [PMID 23443559]; FBLN5 (BioGRID) [PMID 23443559]; FBXL3 (IntAct/BioGRID) [PMID 32296183]; FGF2 (HPRD) [PMID 12717444]; FGFR3 (IntAct) [PMID 32814053]; FTH1 (BioGRID) [PMID 23443559]; FTL (BioGRID) [PMID 23443559, 33961781]; GCC1 (IntAct/BioGRID) [PMID 21516116, 25416956, 31515488, 32296183]; GIGYF2 (BioGRID) [PMID 23443559]; GRWD1 (BioGRID) [PMID 23443559]; H4C1 (BioGRID) [PMID 23443559].
CEP57 interacts with H4C11 (BioGRID) [PMID 23443559]; H4C12 (BioGRID) [PMID 23443559]; H4C13 (BioGRID) [PMID 23443559]; H4C14 (BioGRID) [PMID 23443559]; H4C15 (BioGRID) [PMID 23443559]; H4C16 (BioGRID) [PMID 23443559]; H4C2 (BioGRID) [PMID 23443559]; H4C3 (BioGRID) [PMID 23443559]; H4C4 (BioGRID) [PMID 23443559]; H4C5 (BioGRID) [PMID 23443559]; H4C6 (BioGRID) [PMID 23443559]; H4C8 (BioGRID) [PMID 23443559]; H4C9 (BioGRID) [PMID 23443559]; HDAC6 (IntAct/BioGRID) [PMID 23752268]; HINT3 (BioGRID) [PMID 23443559]; HNF4A (BIND) [PMID 14988562]; HNRNPA2B1 (BioGRID) [PMID 23443559]; HNRNPU (BioGRID) [PMID 23443559]; HNRNPUL2 (BioGRID) [PMID 23443559]; HRAS (IntAct) [PMID 32814053]; HRNR (BioGRID) [PMID 23443559]; HSF2BP (IntAct/BioGRID) [PMID 32296183]; HSP90AA1 (BioGRID) [PMID 23443559]; HSPA1A (BioGRID) [PMID 23443559]; HSPA1B (BioGRID) [PMID 23443559].
CEP57 interacts with HSPA1L (BioGRID) [PMID 23443559]; HSPA2 (BioGRID) [PMID 23443559]; HSPA5 (BioGRID) [PMID 23443559]; HSPA7 (BioGRID) [PMID 23443559]; HSPA9 (BioGRID) [PMID 23443559]; HSPB1 (BioGRID) [PMID 23443559]; IQGAP1 (BioGRID) [PMID 23443559]; IRS4 (BioGRID) [PMID 23443559]; KDM1A (IntAct/BioGRID) [PMID 32296183]; KLC4 (IntAct/BioGRID) [PMID 32296183]; KRT13 (IntAct/BioGRID) [PMID 25416956]; KRT15 (IntAct/BioGRID) [PMID 25416956]; KRT31 (IntAct/BioGRID) [PMID 25416956]; KRT4 (IntAct/BioGRID) [PMID 32296183]; KRT40 (IntAct/BioGRID) [PMID 25416956]; KRT75 (IntAct/BioGRID) [PMID 32296183]; KRT8 (IntAct/BioGRID) [PMID 32296183]; KRT83 (IntAct/BioGRID) [PMID 32296183]; KRT86 (IntAct/BioGRID) [PMID 32296183]; LMO3 (IntAct/BioGRID) [PMID 32296183]; LRCH3 (BioGRID) [PMID 23443559]; LSM3 (BioGRID) [PMID 23443559]; LY6G5B (BioGRID) [PMID 23443559]; LYZ (BioGRID) [PMID 23443559]; MAGEA2 (IntAct/BioGRID) [PMID 21516116, 25416956, 32296183].
CEP57 interacts with MAGEA2B (IntAct/BioGRID) [PMID 21516116, 25416956, 32296183]; MARK2 (BioGRID) [PMID 23443559]; MCM7 (BioGRID) [PMID 23443559]; MEGF10 (IntAct/HPRD) [PMID 12421765, 14681467]; MIA2 (IntAct/BioGRID) [PMID 25416956]; MMRN1 (BioGRID) [PMID 23443559]; MOGS (BioGRID) [PMID 23443559]; MRPL40 (BioGRID) [PMID 23443559]; MRPL49 (BioGRID) [PMID 23443559]; MRPS11 (BioGRID) [PMID 23443559]; MRPS23 (BioGRID) [PMID 23443559]; MRPS7 (BioGRID) [PMID 23443559]; MYC (IntAct/BioGRID) [PMID 20195357]; MYL6B (BioGRID) [PMID 23443559]; OGT (BioGRID) [PMID 32994395]; OIP5 (IntAct/BioGRID) [PMID 32296183]; PCNT (BioGRID) [PMID 33961781]; PHKA1 (BioGRID) [PMID 23443559]; PHKA2 (BioGRID) [PMID 23443559]; PKN1 (IntAct/BioGRID) [PMID 32296183]; POLR2H (BioGRID) [PMID 23443559]; PPP1R13B (IntAct/BioGRID) [PMID 32296183]; PPP1R13L (BioGRID) [PMID 23443559]; PRKACB (BioGRID) [PMID 33961781]; PRKAR2B (BioGRID) [PMID 33961781].
CEP57 interacts with PRPF19 (BioGRID) [PMID 23443559]; PRRC2C (BioGRID) [PMID 23443559]; RABEP1 (IntAct/BioGRID) [PMID 32296183]; RALBP1 (IntAct/BioGRID) [PMID 21516116, 25416956]; RASSF10 (IntAct/BioGRID) [PMID 32296183]; RIGI (BioGRID) [PMID 32513696]; RPL11 (BioGRID) [PMID 23443559]; RPL22 (BioGRID) [PMID 23443559]; RPL23 (BioGRID) [PMID 23443559]; RPL27AP6 (BioGRID) [PMID 23443559]; RPL30 (BioGRID) [PMID 23443559]; RPL38 (BioGRID) [PMID 23443559]; RPLP2 (BioGRID) [PMID 23443559]; RPS11 (BioGRID) [PMID 23443559]; RPS14 (BioGRID) [PMID 23443559]; RPS15A (BioGRID) [PMID 23443559]; RPS15P2 (BioGRID) [PMID 23443559]; RPS16 (BioGRID) [PMID 23443559]; RPS17 (BioGRID) [PMID 23443559]; RPS18 (BioGRID) [PMID 23443559]; RPS23 (BioGRID) [PMID 23443559]; RPS25 (BioGRID) [PMID 23443559]; RPS3 (BioGRID) [PMID 23443559]; RPS3A (BioGRID) [PMID 23443559]; RPS4X (BioGRID) [PMID 23443559].
CEP57 interacts with RPS7 (BioGRID) [PMID 23443559]; S100A13 (BioGRID) [PMID 23443559]; S100A2 (BioGRID) [PMID 33961781]; SH3BP5L (IntAct/BioGRID) [PMID 32296183]; SLC31A1 (BioGRID) [PMID 33961781]; SPDEF (IntAct/BioGRID) [PMID 32296183]; SPRED1 (IntAct) [PMID 32814053]; SPTAN1 (BioGRID) [PMID 23443559]; SSBP1 (BioGRID) [PMID 23443559]; SUPT6H (BioGRID) [PMID 23443559]; SUZ12 (BioGRID) [PMID 24457600]; TBC1D4 (BioGRID) [PMID 23443559]; TEX12 (IntAct/BioGRID) [PMID 32296183]; TFIP11 (IntAct/BioGRID) [PMID 25416956, 31515488, 32296183]; TNFRSF1B (BioGRID) [PMID 33961781]; TNFRSF8 (IntAct/BioGRID) [PMID 28514442, 33961781]; TRMT10C (BioGRID) [PMID 23443559]; TSGA10 (IntAct/BioGRID) [PMID 32296183]; TSPYL4 (IntAct/BioGRID) [PMID 32296183]; TTN (BioGRID) [PMID 23443559]; TUBA4A (BioGRID) [PMID 23443559]; TXLNA (IntAct/BioGRID) [PMID 32296183]; TXLNB (IntAct/BioGRID) [PMID 32296183]; UBB (BioGRID) [PMID 23443559]; UBR4 (BioGRID) [PMID 23443559].
CEP57 interacts with UIMC1 (HPRD) [PMID 12954732]; USP43 (IntAct/BioGRID) [PMID 26496610]; YWHAE (BioGRID) [PMID 23443559]; ZNF385A (BioGRID) [PMID 23443559].